# protein serine/threonine phosphatase complex

Organism: Homo sapiens
Source: Harmonizome dataset COMPARTMENTS Curated Protein Localization Evidence Scores
Set type: cellular component
Association: protein-cellular component associations by integrating evidence from manual literature curation
Measurement: association by literature curation

A complex, normally consisting of a catalytic and a regulatory subunit, which catalyzes the removal of a phosphate group from a serine or threonine residue of a protein. (Gene Ontology, GO_0008287)

Genes (39):
- PPP3CA (protein phosphatase 3 catalytic subunit alpha)
- CNEP1R1 (CTD nuclear envelope phosphatase 1 regulatory subunit 1)
- PPP2R5A (protein phosphatase 2 regulatory subunit B'alpha)
- PPP2R5C (protein phosphatase 2 regulatory subunit B'gamma)
- PPP4C (protein phosphatase 4 catalytic subunit)
- PPP2R1A (protein phosphatase 2 scaffold subunit Aalpha)
- PPP1CB (protein phosphatase 1 catalytic subunit beta)
- PPP1CC (protein phosphatase 1 catalytic subunit gamma)
- PPP1CA (protein phosphatase 1 catalytic subunit alpha)
- PPP2CA (protein phosphatase 2 catalytic subunit alpha)
- PPP2CB (protein phosphatase 2 catalytic subunit beta)
- TOX4 (TOX high mobility group box family member 4)
- CYCS (cytochrome c, somatic)
- PPP2R2A (protein phosphatase 2 regulatory subunit Balpha)
- PPP2R2C (protein phosphatase 2 regulatory subunit Bgamma)
- WDR82 (WD repeat domain 82)
- PPP3R1 (protein phosphatase 3 regulatory subunit B, alpha)
- PPP1R9B (protein phosphatase 1 regulatory subunit 9B)
- CTDNEP1 (CTD nuclear envelope phosphatase 1)
- PPP2R3A (protein phosphatase 2 regulatory subunit B''alpha)
- PPP4R4 (protein phosphatase 4 regulatory subunit 4)
- PPP1R12A (protein phosphatase 1 regulatory subunit 12A)
- SHOC2 (SHOC2 leucine rich repeat scaffold protein)
- PPP3CB (protein phosphatase 3 catalytic subunit beta)
- PPP4R2 (protein phosphatase 4 regulatory subunit 2)
- PTPA (protein phosphatase 2 phosphatase activator)
- PPP2R2D (protein phosphatase 2 regulatory subunit Bdelta)
- PPP4R1 (protein phosphatase 4 regulatory subunit 1)
- PPP2R3B (protein phosphatase 2 regulatory subunit B''beta)
- PPP1R10 (protein phosphatase 1 regulatory subunit 10)
- PPP2R2B (protein phosphatase 2 regulatory subunit Bbeta)
- PPP1R15B (protein phosphatase 1 regulatory subunit 15B)
- PPP2R5E (protein phosphatase 2 regulatory subunit B'epsilon)
- PPP4R3B (protein phosphatase 4 regulatory subunit 3B)
- PPP1R3B (protein phosphatase 1 regulatory subunit 3B)
- ITPR1 (inositol 1,4,5-trisphosphate receptor type 1)
- PPP2R5B (protein phosphatase 2 regulatory subunit B'beta)
- PPP4R3A (protein phosphatase 4 regulatory subunit 3A)
- PPP2R5D (protein phosphatase 2 regulatory subunit B'delta)
